Organism: Homo sapiens
Source: miEAA, GO Annotations indirect mature

microRNAs (48):
hsa-let-7a-2-3p, hsa-let-7g-3p, hsa-miR-106b-5p, hsa-miR-1208, hsa-miR-125a-3p, hsa-miR-128-3p, hsa-miR-1290, hsa-miR-147a, hsa-miR-1908-5p, hsa-miR-21-5p, hsa-miR-2113, hsa-miR-22-3p, hsa-miR-2276-5p, hsa-miR-26b-5p, hsa-miR-29a-3p, hsa-miR-29b-3p, hsa-miR-29c-3p, hsa-miR-3194-3p, hsa-miR-335-5p, hsa-miR-34c-3p, hsa-miR-3611, hsa-miR-3924, hsa-miR-3929, hsa-miR-3937, hsa-miR-431-5p,
hsa-miR-4478, hsa-miR-4504, hsa-miR-4699-5p, hsa-miR-4797-5p, hsa-miR-5007-5p, hsa-miR-500a-3p, hsa-miR-5010-3p, hsa-miR-542-3p, hsa-miR-5580-3p, hsa-miR-5682, hsa-miR-5691, hsa-miR-574-5p, hsa-miR-584-5p, hsa-miR-663a, hsa-miR-6760-3p, hsa-miR-6787-5p, hsa-miR-6805-3p, hsa-miR-6813-3p, hsa-miR-6818-5p, hsa-miR-6867-5p, hsa-miR-6871-3p, hsa-miR-924, hsa-miR-93-3p

microRNA set: feeding behavior (GO:0007631)
